nucleobase transport (GO:0015851)
Homo sapiens, miEAA, GO Annotations indirect mature

microRNAs (29):
- hsa-miR-5009-3p
- hsa-miR-4781-5p
- hsa-miR-4321
- hsa-miR-510-3p
- hsa-miR-522-3p
- hsa-miR-3662
- hsa-miR-6791-3p
- hsa-miR-140-3p
- hsa-miR-3650
- hsa-miR-3605-5p
- hsa-miR-877-3p
- hsa-miR-203a-3p
- hsa-miR-6881-3p
- hsa-miR-5193
- hsa-miR-3649
- hsa-miR-6829-3p
- hsa-miR-574-5p
- hsa-miR-1224-5p
- hsa-miR-526b-5p
- hsa-miR-224-3p
- hsa-miR-562
- hsa-miR-6858-5p
- hsa-miR-6867-5p
- hsa-miR-3679-5p
- hsa-miR-1185-5p
- hsa-miR-4689
- hsa-miR-3915
- hsa-miR-1179
- hsa-miR-660-3p
